Organism: Homo sapiens
Source: Probes & Drugs

Targets (5):
- ESR1 (estrogen receptor 1): inhibitor; biochemical pActivity 6.72; cellular pActivity 7.58
- SERPINA6 (serpin family A member 6): biochemical pActivity 5.0
- ESR2 (estrogen receptor 2): inhibitor; biochemical pActivity 8.0; cellular pActivity 8.24
- SHBG (sex hormone binding globulin): biochemical pActivity 9.17
- AR (androgen receptor): biochemical pActivity 6.65

Compound: ANDROSTENEDIOL
